Organism: Arabidopsis thaliana
Source: Gene Ontology annotations
Aspect: cellular component
Evidence codes: IBA biological aspect of ancestor

Genes annotated directly (1):
- MAGO (mago nashi family protein): part of, IBA

GO term: exon-exon junction subcomplex mago-y14
Component of the core exon-exon-junction complex (EJC). Fairly conserved in eukaryotes; in Drosophila, consists of the Mago and Y14 (tsunagi) gene products. Important for coupling nuclear and cytoplasmic events in gene expression. Inhibits the ATPase activity of eIF4AIII (Q9VHS8) to ensure a stable association of the EJC core with the mRNA.
Identifier: GO:1990501
Synonyms: exon junction subcomplex MAGOH-Y14; MGN-RBM8A complex
Parent terms: is a exon-exon junction complex; is a ATPase inhibitor complex
